Disease: adenocarcinoma
Species: Homo sapiens
Database: Alliance of Genome Resources disease annotations
Description: A carcinoma that has material basis in abnormally proliferating cells, derives from epithelial cells, which originate in glandular tissue.
Identifier: DOID:299
Synonyms: adenocarcinomas; basal cell adenocarcinoma; basal cell adenocarcinomas; oxyphilic adenocarcinoma; oxyphilic adenocarcinomas
Parent terms: is a carcinoma
Child terms with annotated genes: colorectal adenocarcinoma (113); large intestine adenocarcinoma (59); breast lobular carcinoma (9); gastroesophageal adenocarcinoma (1); thyroid gland adenocarcinoma (34); pancreatic endocrine carcinoma (9); prostate adenocarcinoma (34); endometrial adenocarcinoma (22); acinar cell carcinoma (3); mucinous adenocarcinoma (7); cystadenocarcinoma (8); papillary adenocarcinoma (30); cutaneous Paget's disease (1); breast adenocarcinoma (10); signet ring cell adenocarcinoma (3); gallbladder adenocarcinoma (4); choriocarcinoma (11); cervical adenocarcinoma (5); ovary adenocarcinoma (5); gastric adenocarcinoma (50); lung adenocarcinoma (155); adrenocortical carcinoma (1); pancreatic adenocarcinoma (64); renal cell carcinoma (225); clear cell adenocarcinoma (2); adenosquamous carcinoma (3); bile duct adenocarcinoma (114); small intestine adenocarcinoma (3); esophagus adenocarcinoma (41); tubular adenocarcinoma (3); nasal cavity adenocarcinoma (1); adenocarcinoma in situ (1); hepatocellular carcinoma (485); Ductal Carcinoma (196)
Further genes annotated only to more specific terms: 956
Evidence codes: IAGP association of genotype and phenotype; IDA direct assay; IEA electronic annotation; IEP expression pattern

Associated genes (31):
- ALB (albumin): marker, IEP PMID:975003
- ANGPT2 (angiopoietin 2): marker via orthology, IEA based on Angpt2 (Rno)
- APC (APC regulator of Wnt signaling pathway): implicated, IAGP PMID:11677205
- CTNS (cystinosin, lysosomal cystine transporter): implicated via orthology, IEA based on ERS1 (Sce)
- ENO2 (enolase 2): marker, IEP PMID:17345775
- GSTM1 (glutathione S-transferase mu 1): marker, IEP PMID:1988177
- HMOX1 (heme oxygenase 1): implicated, IAGP PMID:15688187
- HRAS (HRas proto-oncogene, GTPase): implicated via orthology, IEA based on Ras85D (Dme)
- HSP90AA1 (heat shock protein 90 alpha family class A member 1): implicated via orthology, IEA based on Hsp90aa1 (Rno)
- HSP90AA4P (heat shock protein 90 alpha family class A member 4, pseudogene): implicated via orthology, IEA based on Hsp90aa1 (Rno)
- KRAS (KRas proto-oncogene, GTPase): implicated via orthology, IEA based on Ras85D (Dme)
- LLGL1 (LLGL scribble cell polarity complex component 1): implicated via orthology, IEA based on l(2)gl (Dme)
- LLGL2 (LLGL scribble cell polarity complex component 2): implicated via orthology, IEA based on l(2)gl (Dme)
- LTA4H (leukotriene A4 hydrolase): marker via orthology, IEA based on Lta4h (Rno)
- MEN1 (menin 1): implicated, IAGP PMID:16465412
- MGMT (O-6-methylguanine-DNA methyltransferase): implicated, IAGP PMID:12584572
- NAP1L1 (nucleosome assembly protein 1 like 1): marker, IEP PMID:16424981
- NAT1 (N-acetyltransferase 1): implicated, IAGP PMID:11266080
- NOTCH1 (notch receptor 1): implicated via orthology, IEA based on N (Dme)
- NOTCH2 (notch receptor 2): implicated via orthology, IEA based on N (Dme)
- NOTCH2NLB (notch 2 N-terminal like B): implicated via orthology, IEA based on N (Dme)
- NOTCH2NLR (notch 2 N-terminal like R): implicated via orthology, IEA based on N (Dme)
- NOTCH3 (notch receptor 3): implicated via orthology, IEA based on N (Dme)
- NRAS (NRAS proto-oncogene, GTPase): implicated via orthology, IEA based on Ras85D (Dme)
- PTGS2 (prostaglandin-endoperoxide synthase 2): implicated via orthology, IEA based on Ptgs2 (Rno)
- REG1A (regenerating family member 1 alpha): implicated, IAGP PMID:10348814
- SPHK1 (sphingosine kinase 1): marker via orthology, IEA based on Sphk1 (Rno)
- STRAP (serine/threonine kinase receptor associated protein): implicated, IDA PMID:16778189
- TNNI1 (troponin I1, slow skeletal type): implicated via orthology, IEA based on wupA (Dme)
- TNNI2 (troponin I2, fast skeletal type): implicated via orthology, IEA based on wupA (Dme)
- TNNI3 (troponin I3, cardiac type): implicated via orthology, IEA based on wupA (Dme)
